Nocardiosis
Homo sapiens, Harmonizome dataset DISEASES Text-mining Gene-Disease Association Evidence Scores 2025

An opportunistic bacterial infectious disease that results_in disseminated infection in immunocompromised hosts, has_material_basis_in Nocardia asteroides. The infection has_symptom pneumonia, has_symptom cellulitis, has_symptom lesions in the brain or meninges, and has_symptom ascending regional lymphadenopathy. (Human Disease Ontology, DOID_2312)

Set type: disease
Association: gene-disease associations from automated text-mining of biomedical literature
Measurement: association by text-mining

Genes (53):
HSPD1 CRP CD4 IL12RB1 LYZ CSF2 IFNG TNF IFNGR2 RPH3AL IL17A CD8A CEBPZ IFNGR1 CD52 IL12RB2 ALB DHFR POMC IL1B POGLUT2 FAR1 IL6 ESX1 AIRE
IL17F STAT1 CYBB GPT DHFR2 CARD9 BTK IFNB1 CD19 IL22 STAT5A UTF1 STAT5B CSF3 PRTN3 IRF8 ACSF3 IFNA1 IL10 MCEE ACE OXSM DERA TYK2 IFNA2
DUOX2 AVP IL2
